Organism: Rattus norvegicus
Source: Alliance of Genome Resources disease annotations
Evidence codes: IEA electronic annotation

Associated genes (1):
- Gsn (gelsolin): marker via orthology, IEA based on GSN (Hsa)

Disease: gas gangrene
A commensal bacterial infectious disease that results in infection, located in muscle tissue, has material basis in Clostridium perfringens, which produce gas that becomes trapped in the infected tissue. Gas gangrene usually develops after injuries or surgery. The infection has symptom large blisters, has symptom pain in the infected area, has symptom myonecrosis, has symptom gas production, and has symptom sepsis.
Identifier: DOID:9159
Synonyms: gas bacillus infection; gas gangrenes; myonecrosis
Parent terms: is a commensal bacterial infectious disease; is a muscle tissue disease; is a Clostridium Infections
